# RELA (RELA proto-oncogene, NF-kB subunit)

Organism: Homo sapiens
Source: TransmiR v3, literature

Activated microRNAs (45):
- hsa-mir-30b: PMID 20144951
- hsa-mir-125b-1: PMID 20144951
- hsa-mir-222: FHC, ChIP; PMID 21245048, 35033585
- hsa-mir-17: HEK-293T, Luciferase reporter assay; PMID 20144951, 29115381
- hsa-mir-132: PMID 25601191
- hsa-mir-19a: PMID 20144951
- hsa-mir-452: OSRC-2, ChIP, Luciferase reporter assay; PMID 30419914
- hsa-mir-221: FHC, ChIP; PMID 21245048, 35033585
- hsa-mir-3151: PMID 24736457
- hsa-mir-27a: HeLa, Luciferase reporter assay; PMID 26378023, 37203408
- hsa-mir-24-1: feedback loop; skin fibroblasts, Luciferase reporter assay; PMID 20144951, 26687158, 34932851
- hsa-mir-92a-1: PMID 20144951
- hsa-mir-18a: SW1353, ChIP; PMID 20144951, 33144571
- hsa-mir-24-2: feedback loop; PMID 26378023
- hsa-mir-125a: HepG2, Luciferase reporter assay; PMID 25601191, 28878257
- hsa-mir-212: PMID 25601191
- hsa-mir-210: AC-16, ChIP; PMID 37047592
- hsa-mir-193b: PMID 25200074
- hsa-mir-99b: PMID 25601191
- hsa-mir-100: PMID 25757558
- hsa-mir-574: TPC-1;BCPAP, ChIP, Luciferase reporter assay; PMID 32217689
- hsa-mir-183: PMID 28122586
- hsa-mir-335: HEK-293T, Luciferase reporter assay; PMID 32015687
- hsa-mir-374a: HeLa, ChIP; PMID 38604345
- hsa-let-7e: PMID 25601191
- hsa-mir-155: feedback loop; PMID 24059932, 24769202, 25092144, 25200074, 22114673
- hsa-mir-23b: PMID 20144951, 26687158
- hsa-mir-34a: feedback loop; HEK-293T, Luciferase reporter assay; PMID 25200074, 31130368
- hsa-mir-146b: PMID 25712342
- hsa-mir-30a: bone marrow stromal cells, ChIP; LN229, ChIP, Luciferase reporter assay; PMID 35339472, 30978403
- hsa-mir-518a-1: placentas;HTR8/SVneo, ChIP; PMID 37132750
- hsa-mir-640: HEK-293T, ChIP, Luciferase reporter assay; PMID 31343104
- hsa-mir-802: Human oral keratinocytes, ChIP; PMID 24867318, 30074824
- hsa-mir-223: PMID 24727676
- hsa-mir-22: feedback loop; SCC-25, ChIP; PMID 26437241, 36639835
- hsa-mir-145: PMID 24548410
- hsa-mir-130a: feedback loop; PMID 20144951, 25595716
- hsa-mir-146a: PMID 25757558, 25623956, 26224317, 26718614
- hsa-mir-21: PANC-1;MIA PaCa-2, ChIP; U266;LP-1, ChIP; PMID 27876571, 24752868, 21730150, 20144951, 35812178, 29320977
- hsa-mir-182: feedback loop; PMID 25906011, 28122586
- hsa-mir-205: PMID 23856247
- hsa-mir-20a: PMID 20144951
- hsa-mir-3074: PMID 26687158
- hsa-mir-503: PMID 26268439
- hsa-mir-19b-1: PMID 20144951

Repressed microRNAs (20):
- hsa-mir-105: PMID 26816250
- hsa-mir-188: PMID 25378159
- hsa-mir-192: PMID 25489847
- hsa-mir-195: SW620;LoVo, Luciferase reporter assay; PMID 33109220
- hsa-mir-199a: PMID 25200074
- hsa-mir-200c: A2780S;A2780CP, ChIP; leiomyoma smooth muscle cells, ChIP; PMID 36499626, 32199621
- hsa-mir-203: HEK-293T, ChIP, Luciferase reporter assay; PMID 29284791
- hsa-mir-29: PMID 26552447
- hsa-mir-29c: feedback loop; PMID 26453978
- hsa-mir-378a: PMID 27001906
- hsa-mir-449b: HEK-293T, ChIP, Luciferase reporter assay; PMID 31433128
- hsa-mir-451: PMID 25200074
- hsa-mir-488: PANC-1, ChIP, Luciferase reporter assay; PMID 35343383
- hsa-mir-497: SW620;LoVo, Luciferase reporter assay; PMID 33109220
- hsa-mir-509: PMID 24882622
- hsa-mir-519d: MCF-7;SKBR3, ChIP; PMID 34430612
- hsa-mir-590: U2OS;MG62, ChIP, Luciferase reporter assay; PMID 30387173
- hsa-mir-7-1: feedback loop; PMID 26261179
- hsa-mir-7-2: feedback loop; PMID 26261179
- hsa-mir-7-3: feedback loop; PMID 26261179

microRNAs reported both ways (7):
- hsa-mir-96: PMID 25742700, 28122586
- hsa-mir-200b: A2780S;A2780CP, ChIP; PMID 26433127, 36499626
- hsa-mir-124-1: OCI-Ly1, ChIP; HEK-293T, ChIP; PMID 32207045, 30844390
- hsa-mir-27b: HEK-293T, Luciferase reporter assay; PMID 20144951, 26687158, 29135973
- hsa-mir-224: PMID 23474441, 23988648, 26307684
- hsa-mir-23a: HEK-293T, ChIP, Luciferase reporter assay; PMID 26378023, 31769216
- hsa-mir-150: HK-2, ChIP, Luciferase reporter assay; PMID 25200074, 25757558, 37980653
